Epidermal Differentiation Complex
Homo sapiens, Harmonizome dataset DisGeNET Gene-Disease Associations

Link: https://www.disgenet.org/browser/0/1/0/C1832097
Set type: disease
Association: gene-disease associations curated from genetic association studies
Measurement: genetic association by data aggregation from genome-wide association and other genetic association studies

Genes (37):
- ANXA8 (annexin A8)
- C4BPA (complement component 4 binding protein alpha)
- COG6 (component of oligomeric golgi complex 6)
- CRCT1 (cysteine rich C-terminal 1)
- DEFB104A (defensin beta 104A)
- DEFB104B (defensin beta 104B)
- DEFB4A (defensin beta 4A)
- DEFB4B (defensin beta 4B)
- EGR3 (early growth response 3)
- ELOVL6 (ELOVL fatty acid elongase 6)
- FLG (filaggrin)
- FLG2 (filaggrin 2)
- HRNR (hornerin)
- IL13 (interleukin 13)
- IL1B (interleukin 1 beta)
- IL33 (interleukin 33)
- IL4 (interleukin 4)
- IVL (involucrin)
- KPRP (keratinocyte proline rich protein)
- LCE3B (late cornified envelope 3B)
- LCE3C (late cornified envelope 3C)
- LHFPL6 (LHFPL tetraspan subfamily member 6)
- LRRC32 (leucine rich repeat containing 32)
- PGLYRP3 (peptidoglycan recognition protein 3)
- PGLYRP4 (peptidoglycan recognition protein 4)
- S100A1 (S100 calcium binding protein A1)
- S100A14 (S100 calcium binding protein A14)
- S100A6 (S100 calcium binding protein A6)
- S100A7 (S100 calcium binding protein A7)
- S100A7A (S100 calcium binding protein A7A)
- S100A9 (S100 calcium binding protein A9)
- S100B (S100 calcium binding protein B)
- SETD1A (SET domain containing 1A, histone lysine methyltransferase)
- SPRR1A (small proline rich protein 1A)
- SPRR3 (small proline rich protein 3)
- TLR4 (toll like receptor 4)
- TSLP (thymic stromal lymphopoietin)
